Organism: Mus musculus
Source: miEAA, NPInter mature

microRNAs (1):
- mmu-miR-291a-3p

microRNA set: Zmat3
